# 16467079-Table2a

Organism: Homo sapiens
Source: Harmonizome dataset GeneSigDB Published Gene Signatures
Set type: PubMedID
Association: gene-PubMedID associations by PubMedID of publication reporting gene signature
Measurement: association by data aggregation

Genes (10):
- CDKN2A (cyclin dependent kinase inhibitor 2A)
- EHHADH (enoyl-CoA hydratase and 3-hydroxyacyl CoA dehydrogenase)
- MCM6 (minichromosome maintenance complex component 6)
- MYNN (myoneurin)
- NR1D2 (nuclear receptor subfamily 1 group D member 2)
- RFC4 (replication factor C subunit 4)
- RIBC2 (RIB43A domain with coiled-coils 2)
- RPA2 (replication protein A2)
- SYNGR3 (synaptogyrin 3)
- TAF7L (TATA-box binding protein associated factor 7 like)

Study: PMID:16467079
Link: http://genesigdb.org/genesigdb/signaturedetail.jsp?signatureId=16467079-Table2a
